# DG(15:0/0:0/18:1n7)

Organism: Homo sapiens
Source: Harmonizome dataset HMDB Metabolites of Enzymes
Set type: metabolite
Association: protein-metabolite associations by manual literature curation
Measurement: association by literature curation

Genes (108):
PLCB2, VAV2, PLPP1, CDC42BPA, LPL, CDIPT, BRAF, ROCK2, PLCD3, AWAT2, MYO9B, RAF1, DAGLA, RASGRP4, ARAF, PITPNM1, ARHGAP45, PLCH2, PLCG2, DGKQ, DGAT1, CDS1, PRKCQ, PRKD2, AGK,
DGAT2L6, GAL3ST1, DGKI, PGS1, KSR2, SLC27A1, PNLIPRP1, UNC13B, DGKA, PLCH1, PLEKHM1, PRKCD, DEF8, PNLIP, PLCD1, GMIP, PRKD1, KSR1, RASSF1, RAPGEF2, PRKCI, AKAP13, PLCB1, DGAT2, CDC42BPB,
MOGAT1, DAGLB, CDC42BPG, PLPP2, PNLIPRP2, PCYT1A, LIPG, RASGRP1, RASGRP2, PNPLA3, PRKCZ, PNLIPRP3, PLCG1, STAC3, ARHGAP29, CEL, TNS2, PRKCH, ARHGEF28, PRKCB, PLCZ1, ROCK1, CDS2, SGMS2, PLCB3,
PLCD4, PLCB4, TRPC7, PLEKHM3, DGKG, TRPC6, PNPLA4, ARHGEF2, TRPC3, PRKCG, CHPT1, PRKCE, LIPC, SGMS1, PLCE1, PLPP3, DGKE, MOGAT3, UNC13A, AWAT1, DGKB, DGKH, DGKD, VAV3, PRKCA,
UNC13C, LIPE, MOGAT2, LIPF, PNPLA2, DGKK, CIT, PRKD3

Link: http://www.hmdb.ca/metabolites/HMDB55989
